Dextrothyroxine
Homo sapiens, Enrichr library IDG Drug Targets 2022

Set type: protein targets of a drug or compound
Resource: https://drugcentral.org/

Genes (9):
GRIN1, GRIN2A, GRIN2B, GRIN2C, GRIN2D, GRIN3A, GRIN3B, THRA, THRB
